protein tyrosine kinase activity
Rattus norvegicus, Gene Ontology annotations

Catalysis of the reaction: ATP + a protein tyrosine = ADP + protein tyrosine phosphate.

Identifier: GO:0004713
Synonyms: protein-tyrosine kinase activity
Parent terms: is a protein kinase activity
Child terms with annotated genes: transmembrane receptor protein tyrosine kinase activity (58); non-membrane spanning protein tyrosine kinase activity (49); histone H3Y41 kinase activity (1); histone H2AXY142 kinase activity (1)
Aspect: molecular function
Evidence codes: EXP inferred from experiment; IBA biological aspect of ancestor; IDA direct assay; IEA electronic annotation; IMP mutant phenotype; ISO sequence orthology; ISS sequence or structural similarity; TAS traceable author statement

Genes annotated directly (39):
- Egfr (epidermal growth factor receptor): enables, IDA PMID:9788758; IEA; ISO
- Lck (LCK proto-oncogene, Src family tyrosine kinase): enables, IDA PMID:11034334; IEA; ISO
- Ntrk1 (neurotrophic receptor tyrosine kinase 1): enables, IDA PMID:19029245; IEA; ISO
- Tyro3 (TYRO3 protein tyrosine kinase): enables, IEA; ISS; ISO
- Ros1 (ROS proto-oncogene 1 , receptor tyrosine kinase): enables, IEA; ISS; ISO
- Src (SRC proto-oncogene, non-receptor tyrosine kinase): enables, IDA PMID:12488346; EXP PMID:26026271; EXP PMID:28220894; IDA PMID:8849729; 3 more
- Hipk1 (homeodomain interacting protein kinase 1): enables, IBA
- Tnk2 (tyrosine kinase, non-receptor, 2): enables, IDA PMID:16052498; IEA; ISS; IBA; 1 more
- Clk3 (CDC-like kinase 3): enables, IBA; IEA; ISO
- Insr (insulin receptor): enables, IDA PMID:18657188; IDA PMID:2180315; IEA; ISO
- Hipk3 (homeodomain interacting protein kinase 3): enables, IBA
- Igf1r (insulin-like growth factor 1 receptor): enables, IDA PMID:16909201; IEA; ISS; ISO
- Jak2 (Janus kinase 2): enables, IMP PMID:15659221; IEA; ISS; ISO
- Erbb2 (erb-b2 receptor tyrosine kinase 2): enables, IDA PMID:1359541; IEA; ISO
- Ephb1 (Eph receptor B1): enables, IDA PMID:2017163; IMP PMID:2485255; IEA
- Fgr (FGR proto-oncogene, Src family tyrosine kinase): enables, IDA PMID:15282299; IEA; ISO
- Shc3 (SHC adaptor protein 3): enables, TAS
- Hipk4 (homeodomain interacting protein kinase 4): enables, IBA
- Csk (C-terminal Src kinase): enables, EXP PMID:1722201; EXP PMID:21873224; IDA PMID:7683130; IEA; 1 more
- Met (MET proto-oncogene, receptor tyrosine kinase): enables, IDA PMID:7499789; IEA
- Btk (Bruton tyrosine kinase): enables, IDA PMID:12193692; IDA PMID:7696342; IEA; ISO
- Frk (fyn-related Src family tyrosine kinase): enables, IDA PMID:8760296; IEA; ISO
- Dyrk1a (dual specificity tyrosine phosphorylation regulated kinase 1A): enables, EXP PMID:22998443; IDA PMID:8631952; IEA; ISO
- Epha7 (Eph receptor A7): enables, IDA PMID:9883737; IEA
- Fyn (FYN proto-oncogene, Src family tyrosine kinase): enables, EXP PMID:10366594; IDA PMID:12007793; IDA PMID:12231245; IMP (has input Grin2b; positively regulates cysteine-type endopeptidase activity; occurs in cell surface; has input Grin2b; occurs in intracellular anatomical structure) PMID:17526495; 4 more
- Ntrk2 (neurotrophic receptor tyrosine kinase 2): enables, EXP PMID:8106527; EXP PMID:8627351; TAS; IEA; 1 more
- Clk4 (CDC-like kinase 4): enables, IBA; ISO
- Fer (FER tyrosine kinase): enables, IEA; IBA
- Wee1 (WEE1 G2 checkpoint kinase): enables, ISS; IBA; IEA; ISO
- Ptk2 (protein tyrosine kinase 2): enables, TAS PMID:8738136; IEA; ISS; ISO
- Syk (spleen associated tyrosine kinase): enables, EXP PMID:10931839; IEA; IBA; ISO
- Hck (HCK proto-oncogene, Src family tyrosine kinase): enables, IEA; ISS; ISO
- Kit (KIT proto-oncogene receptor tyrosine kinase): enables, IDA PMID:7536501; IEA
- Lyn (LYN proto-oncogene, Src family tyrosine kinase): enables, IDA PMID:12007793; IEA; ISO
- Yes1 (YES proto-oncogene 1, Src family tyrosine kinase): enables, IDA PMID:9058199; IEA; ISO
- Pdgfrb (platelet derived growth factor receptor beta): enables, TAS PMID:11557582; IDA PMID:16530387; IEA; ISO
- Map2k7 (mitogen activated protein kinase kinase 7): enables, EXP PMID:10051439; IEA; ISO
- Clk1 (CDC-like kinase 1): enables, IBA; IEA; ISO
- Musk (muscle associated receptor tyrosine kinase): enables, IDA PMID:12220490; IDA PMID:20603078; IEA; ISO

Genes annotated directly: enables, IEA (37):
Bmx Csf1r Ddr1 Ddr2 Dstyk Eif2ak2 Epha1 Epha2 Epha3 Epha5 Epha6 Epha8 Ephb3 Ephb4 Insrr Itk Lmtk2 Lmtk3 Map2k1 Map2k5 Matk Mertk Mst1r Nek10 Ntrk3
Pdgfra Peak1 Pkml1 Prkcd Ror1 Styk1 Tec Tesk1 Tesk2 Tie1 Tp53rka Tp53rkb

Genes annotated directly: enables, IEA; ISO (31):
- Ttn (titin)
- Flt4 (Fms related receptor tyrosine kinase 4)
- Ret (ret proto-oncogene)
- Tek (TEK receptor tyrosine kinase)
- Axl (Axl receptor tyrosine kinase)
- Fgfr3 (fibroblast growth factor receptor 3)
- Abl2 (ABL proto-oncogene 2, non-receptor tyrosine kinase)
- Rps6ka5 (ribosomal protein S6 kinase A5)
- Blk (BLK proto-oncogene, Src family tyrosine kinase)
- Fgfr4 (fibroblast growth factor receptor 4)
- Erbb4 (erb-b2 receptor tyrosine kinase 4)
- Ptk2b (protein tyrosine kinase 2 beta)
- Fgfr2 (fibroblast growth factor receptor 2)
- Ltk (leukocyte receptor tyrosine kinase)
- Ror2 (receptor tyrosine kinase-like orphan receptor 2)
- Fgfr1 (Fibroblast growth factor receptor 1)
- Epha4 (Eph receptor A4)
- Flt3 (Fms related receptor tyrosine kinase 3)
- Txk (TXK tyrosine kinase)
- Aatk (apoptosis-associated tyrosine kinase)
- Ptk6 (protein tyrosine kinase 6)
- Ephb2 (Eph receptor B2)
- Alk (ALK receptor tyrosine kinase)
- Dyrk1b (dual specificity tyrosine phosphorylation regulated kinase 1B)
- Srms (src-related kinase lacking C-terminal regulatory tyrosine and N-terminal myristylation sites)
- Jak3 (Janus kinase 3)
- Kdr (kinase insert domain receptor)
- Baz1b (bromodomain adjacent to zinc finger domain, 1B)
- Flt1 (Fms related receptor tyrosine kinase 1)
- Tyk2 (tyrosine kinase 2)
- Jak1 (Janus kinase 1)

Genes annotated directly: enables, ISO (8):
- Clk2 (CDC-like kinase 2)
- Dyrk2 (dual specificity tyrosine phosphorylation regulated kinase 2)
- Erbb3 (erb-b2 receptor tyrosine kinase 3)
- Map2k3 (mitogen activated protein kinase kinase 3)
- Pkdcc (protein kinase domain containing, cytoplasmic)
- Ripk2 (receptor-interacting serine-threonine kinase 2)
- Ttbk1 (tau tubulin kinase 1)
- Twf1 (twinfilin actin-binding protein 1)

Genes annotated directly: enables, IEA; IBA; ISO (4):
- Abl1 (ABL proto-oncogene 1, non-receptor tyrosine kinase)
- Fes (FES proto-oncogene, tyrosine kinase)
- Tnk1 (tyrosine kinase, non-receptor, 1)
- Zap70 (zeta chain of T cell receptor associated protein kinase 70)

Genes annotated directly: enables, ISS; IEA; ISO (7):
Chka, Dyrk3, Eif2ak3, Map2k2, Mtor, Pkm, Stk16

Shown not to apply (3):
- Erbb3 : enables, ISO
- Twf1 : enables, ISO
- Ryk (receptor-like tyrosine kinase): enables, ISO

Further genes annotated to more specific terms (14):
Efemp1 ENSRNOG00000063421 Epha10 Ephb6 Fgfrl1 Igf2r Melk Mup4l1 Nrg2 Nrp1 Nrp2 Pdgfrl Ptk7 Wee2
